Transcription factor: ZNF766 (zinc finger protein 766)
Species: Homo sapiens
Database: ChEA3 tissue library, hematopoietic
Content: genes co-expressed with the factor in samples of this tissue

Co-expressed genes (300):
PDE4C, SLC36A2, SSTR2, DRAXIN, SPRYD7, LRRC74B, PSPN, DNAAF1, Z97634.3, MKRN3, DNAH2, POLN, CIROZ, RIMS2, ADGRF1, LYPD5, CEACAM22P, NPFFR1, TAAR8, HAMP, MOBP, SLC13A5, TMEM256P1, CA6, C10orf67,
ZBTB8B, MOGAT3, RP11-286N22.8, ZNF382, DACT3, ESRRB, CHST6, TMEM105, FER1L5, COLEC12, AC004006.2, ZNF674, TLCD2, AC008746.10, TLR7, UCP1, AC016712.1, SH2D3A, CA5A, FCSK, PLPP2, TCF23, AC110926.4, IGHVII-30-43, MORN1,
GLB1L3, SLC1A6, FADS6, BORCS8, RP11-402G3.6, MYO15A, TACC2, ANKS4B, LRRC57, CACNA1A, DSG3, KCNH6, PLA2G4C, RP4-701O16.5, CDH7, FAM221A, SGSM1, SLC47A1, MRPS17P1, KCNJ5, RP5-1000K24.2, CPT1C, MPLKIP, SYNPO2L, DOCK8-AS1,
WTIP, SLC24A2, SCN3B, PRKN, AC254560.1, NR1I3, SLITRK5, GHR, FBXO48, PIGR, P2RX5-TAX1BP3, DZANK1, ZNF554, RBM22P2, KSR2, STRA6, HMGB1P39, ARHGAP28, DENND2A, ZNF483, KB-1980E6.2, TYRO3, PROSER3, USHBP1, STAP2,
MRLN, KCNK3, STPG1, LIPG, GALR1, CFAP221, PTPN3, TSLIG3C, C3orf70, ZNF774, RCN2, TNFRSF9, ZNF793, C5AR2, PCDHB1, SAMD5, SLC28A2, TMEM266, SLC29A4, MARVELD3, TMEM52B, PRR19, HNF4G, CCDC90B, SLITRK2,
FBXO27, RERG, LRMDA, EMP2, KCNE4, MGAT4C, ARPIN, RP11-484L7.1, RP11-2I17.1, RP11-536C10.3, TSPAN10, ZNF556, SENP2, DISP2, GGT6, GREB1, RP1-274L7.4, ADAMTS4, CDKL5, ETFBKMT, MYH7B, FUT8, ZBTB8A, TFAP4, EML1,
ART3, DENND2C, ACBD7, CFAP107, RP11-124D2.7, SYTL2, ZNF843, GTF2IRD1, YWHAQP5, MOCS3, TMEM120B, STK3, MICA, C6orf132, PGBD4, LRTM1, IYD, AC073065.3, EFCAB12, SHISA2, NUGGC, ZNF519, RP11-175P13.3, SLC7A14, CYP4F8,
ATP6V0D2, SLC35E3, OPA3, SLC14A2, RP11-111M22.2, SCRG1, IFT22, PGBD5, TMEM68, PRELP, CAPS, PCDHA4, CCDC40, C2orf92, CNDP1, BNIP3P37, RP11-44F14.1, SCLY, RILPL1, MTFMT, PKD1L2, GPR83, SLC46A1, RP11-15G8.1, RBFOX3,
GP2, RP11-346J10.2, MALL, MPV17L, TRIM73, DUOX1, SPATA17, OLA1P3, CX3CL1, ITIH5, GEMIN6, MYT1L, PDE6A, TMEM130, TTLL9, SLC25A16, ADAMTSL3, CHST9, MDS2, FRMPD1, AC006509.7, RHBG, PPP5D1P, AACS, SHISA9,
TMEM134, SULT2A1, SERPINA10, C4orf36, SAG, ZNF480, KIF6, ANKS1B, PROM2, IGHVII-20-3, CATSPERG, SYP, HAP1, KCNJ6, BMPR1A, FGF13, FITM2, PCDHA10, CHST12, ESYT3, PDP2, GTF2IRD2, RFTN2, CCL16, NANOG,
PTGR2, SPIRE2, AC254788.1, ZNF713, ZFP14, CTRC, CHDH, C6orf141, HERC2P8, CHST5, FAM169BP, OPRD1, RP11-333E13.4, AC005086.3, DOC2A, PSMD10P2, FAM110D, CAMK2B, HERC2P5, MAPT, BCL2L15, AS3MT, C4BPB, CYP3A5, ASPA,
SHISAL2A, SLC16A10, TRMT10B, CCDC30, CYP2B7P, GALNT16, METTL2B, GJC1, GSDMA, GDA, KB-67B5.12, SCIN, ERN2, ZNF19, HELB, PTGIR, ZNF969P, STAC2, MAS1, CYP3A43, ETNPPL, DNM1P46, KCTD19, PRSS27, OTUD7B
